Organism: Homo sapiens
Source: miEAA, miRWalk GO mature

microRNAs (46):
- hsa-let-7a-5p
- hsa-let-7b-5p
- hsa-let-7c-5p
- hsa-miR-1-3p
- hsa-miR-106a-5p
- hsa-miR-107
- hsa-miR-122-5p
- hsa-miR-1229-3p
- hsa-miR-124-3p
- hsa-miR-130b-5p
- hsa-miR-141-3p
- hsa-miR-155-5p
- hsa-miR-15a-5p
- hsa-miR-16-5p
- hsa-miR-17-3p
- hsa-miR-17-5p
- hsa-miR-181a-5p
- hsa-miR-181c-5p
- hsa-miR-183-5p
- hsa-miR-18a-3p
- hsa-miR-195-5p
- hsa-miR-196a-5p
- hsa-miR-200c-3p
- hsa-miR-21-5p
- hsa-miR-222-3p
- hsa-miR-223-3p
- hsa-miR-23b-3p
- hsa-miR-25-3p
- hsa-miR-26b-5p
- hsa-miR-27b-3p
- hsa-miR-29a-3p
- hsa-miR-30a-5p
- hsa-miR-320a-3p
- hsa-miR-324-3p
- hsa-miR-326
- hsa-miR-331-3p
- hsa-miR-34a-5p
- hsa-miR-34b-3p
- hsa-miR-34c-5p
- hsa-miR-375-3p
- hsa-miR-423-5p
- hsa-miR-484
- hsa-miR-524-5p
- hsa-miR-744-5p
- hsa-miR-92a-3p
- hsa-miR-98-5p

microRNA set: GO0002011 morphogenesis of an epithelial sheet
